Drugs and their targets in the Therapeutic Target Database (DSigDB)
Organism: Homo sapiens
Each line gives the genes, then the name.

inhibitor of UTS2R -> CHEMBL1163477
inhibitor of UTS2R -> SB-436811
inhibitor of UTS2R -> CHEMBL1163471
inhibitor of UTS2R -> Ac-SFWKYS-NH2
inhibitor of UTS2R -> Palosuran
inhibitor of UTS2R -> Ac-WKY-NH2
inhibitor of UTS2R -> CHEMBL572138
inhibitor of UTS2R -> CHEMBL190533
inhibitor of UTS2R -> SB-706375
inhibitor of UTS2R -> Ac-FWKY-NH2
inhibitor of VCAM1 -> SYMBIOPOLYOL
inhibitor of VDR -> Inecalcitol
inhibitor of VDR -> Seocalcitol
inhibitor of VDR -> CHEMBL376093
antagonist of VDR; drug s of VDR -> Calcifidiol
agonist of VDR; drug s of VDR -> Paricalcitol
antagonist of VDR; drug s of VDR -> ergocalciferol
drug s of VDR -> cholecalciferol
antagonist of VDR; agonist of VDR; drug s of VDR -> calcitriol
antagonist of VDR; drug s of VDR -> Doxercalciferol
antagonist of VDR; drug s of VDR -> dihydrotachysterol
inhibitor of VDR -> CHEMBL220140
antagonist of VDR; drug s of VDR -> Calcipotriol
antagonist of VIPR1; drug s of VIPR1 -> Vasoactive intestinal polypeptide
inhibitor of VKORC1; drug s of VKORC1 -> phenindione
inhibitor of VKORC1; drug s of VKORC1 -> PHENPROCOUMON
inhibitor of VKORC1; drug s of VKORC1 -> dicumarol
inhibitor of VKORC1; drug s of VKORC1 -> ACENOCOUMAROL
inhibitor of VKORC1; drug s of VKORC1 -> warfarin
inhibitor of VWF -> Mitoflaxone
inhibitor of WEE1; drug s of WEE1 -> MK-1775
inhibitor of XDH -> 2-Chloro-6(methylamino)purine
inhibitor of XDH -> Wogonin
inhibitor of XDH -> DIOXOTHIOMOLYBDENUM(VI) ION
inhibitor of XDH -> Persicarin
inhibitor of XDH; drug s of XDH -> allopurinol
inhibitor of XDH -> aromadendrin
inhibitor of XDH -> 3-O-Methylquercetin
inhibitor of XDH -> CHEMBL169728
inhibitor of XDH -> Robinetin
